Organism: Homo sapiens
Source: miEAA, NPInter mature

microRNAs (34):
hsa-miR-29b-2-5p, hsa-miR-584-5p, hsa-miR-137-3p, hsa-miR-548k, hsa-miR-548b-3p, hsa-miR-129-2-3p, hsa-miR-507, hsa-miR-502-3p, hsa-miR-548n, hsa-miR-155-3p, hsa-miR-2054, hsa-miR-16-1-3p, hsa-miR-4307, hsa-miR-621, hsa-miR-548d-3p, hsa-miR-196b-3p, hsa-miR-196a-3p, hsa-miR-218-2-3p, hsa-miR-200b-3p, hsa-miR-568, hsa-miR-7-2-3p, hsa-miR-586, hsa-miR-106a-3p, hsa-miR-20b-3p, hsa-miR-450b-3p,
hsa-miR-624-3p, hsa-miR-200c-3p, hsa-miR-7-1-3p, hsa-miR-494-3p, hsa-miR-429, hsa-miR-410-3p, hsa-miR-557, hsa-miR-103a-2-5p, hsa-miR-380-3p

microRNA set: NRXN1
